Organism: Homo sapiens
Source: Enrichr library BioPlex 2017
Set type: proteins that physically interact with the named protein or belong to its complex
Resource: http://bioplex.hms.harvard.edu/

Genes (11):
DCTN4, DCTN5, DCTN6, DCTN2, ACTR1A, ACTR1B, ACTBL2, DCTN3, SH3BGR, HTRA1, ACTR10

Gene list: DEFB127
